GO term: rRNA 5'-end processing
Species: Arabidopsis thaliana
Database: Gene Ontology annotations
Description: Any process involved in forming the mature 5' end of an rRNA molecule.
Identifier: GO:0000967
Synonyms: rRNA 5' end processing
Parent terms: is a RNA 5'-end processing; is a rRNA processing
Child terms with annotated genes: endonucleolytic cleavage to generate mature 5'-end of SSU-rRNA from (SSU-rRNA, 5.8S rRNA, LSU-rRNA) (5)
Aspect: biological process
Evidence codes: IBA biological aspect of ancestor; IGI genetic interaction; IMP mutant phenotype

Genes annotated directly (5):
- AT1G12244 (Polynucleotidyl transferase, ribonuclease H-like superfamily protein): involved in, IBA
- AT1G55140 (Ribonuclease III family protein): acts upstream of or within, IGI with AT3G13740 PMID:25724636
- AT3G13740 (Ribonuclease III family protein): acts upstream of or within, IGI with AT1G55140 PMID:25724636
- XRN2 (exoribonuclease 2): involved in, IMP PMID:20338880
- XRN3 (5'-3' exoribonuclease 3): involved in, IMP PMID:20338880

Further genes annotated to more specific terms (5):
TOZ, PUM23, AT1G26530, AT2G46230, EMB2762
